# eukaryotic 43S preinitiation complex

Organism: Canis lupus familiaris
Source: Gene Ontology annotations
Aspect: cellular component
Evidence codes: IBA biological aspect of ancestor; IEA electronic annotation

A protein complex composed of the 40S ribosomal subunit plus eIF1, eIF1A, eIF3, eIF5, and eIF2-GTP-bound methionyl-initiator methionine tRNA.

Genes annotated directly (1):
- EIF3H (eukaryotic translation initiation factor 3 subunit H): part of, IBA; IEA

Genes annotated directly: part of, IEA (14):
- DHX29 (DExH-box helicase 29)
- EIF1AX (eukaryotic translation initiation factor 1A X-linked)
- EIF3A (eukaryotic translation initiation factor 3 subunit A)
- EIF3B (eukaryotic translation initiation factor 3 subunit B)
- EIF3D (eukaryotic translation initiation factor 3 subunit D)
- EIF3E (eukaryotic translation initiation factor 3 subunit E)
- EIF3F (eukaryotic translation initiation factor 3 subunit F)
- EIF3G (eukaryotic translation initiation factor 3 subunit G)
- EIF3I (eukaryotic translation initiation factor 3 subunit I)
- EIF3J (eukaryotic translation initiation factor 3 subunit J)
- EIF3K (eukaryotic translation initiation factor 3 subunit K)
- EIF3L (eukaryotic translation initiation factor 3 subunit L)
- EIF3M (eukaryotic translation initiation factor 3 subunit M)
- LOC479795 (eukaryotic translation initiation factor 3 subunit C)

Genes annotated directly: part of, IBA (5):
EIF1B A0A8I3PBW6 A0A8I3MP59 A0A8I3S739 EIF1

Identifier: GO:0016282
Synonyms: eukaryotic 43S pre-initiation complex
Parent terms: is a cytosolic translation preinitiation complex
